Compounds and their targets, Probes & Drugs
Organism: Homo sapiens
Each line gives the genes, then the name.

TRPA1 (biochemical pActivity 5.55) -> PD007518
TRPA1 (biochemical pActivity 5.8) -> MTSEA
TRPA1 (biochemical pActivity 6.15) -> A-967079
TRPA1 (biochemical pActivity 6.16); SCN9A (biochemical pActivity 4.75); SCN5A (biochemical pActivity 4.76) -> PD128489
TRPA1 (biochemical pActivity 6.88; cellular pActivity 7.24) -> AMG-2504
TRPA1 (biochemical pActivity 7.06; cellular pActivity 7.04) -> AMG-5445
TRPA1 (biochemical pActivity 7.07; cellular pActivity 7.29) -> AMG-7160
TRPA1 (biochemical pActivity 7.32) -> TRPA1-IN-2
TRPA1 (biochemical pActivity 7.54; cellular pActivity 7.68) -> AMG-9090
TRPA1 (biochemical pActivity 7.77; cellular pActivity 7.72) -> PF-04745637
TRPA1 (biochemical pActivity 7.82) -> LY3526318
TRPA1 (biochemical pActivity 8.0; cellular pActivity 8.0) -> BROMO BENZYL CYANIDE
TRPA1 (cellular pActivity 4.34) -> Picric acid
TRPA1 (cellular pActivity 4.38) -> Dianthramide P
TRPA1 (cellular pActivity 4.61) -> PD197264
TRPA1 (cellular pActivity 4.69) -> TRPA1-IN-3
TRPA1 (cellular pActivity 4.7) -> PD121712
TRPA1 (cellular pActivity 4.78) -> NERYL ACETATE
TRPA1 (cellular pActivity 4.92) -> PINOSYLVIN
TRPA1 (cellular pActivity 4.92) -> PD232752
TRPA1 (cellular pActivity 4.93) -> NEROL
TRPA1 (cellular pActivity 5.0) -> PD217521
TRPA1 (cellular pActivity 5.09) -> (E)-5-METHOXY-4'-STILBENOL
TRPA1 (cellular pActivity 5.52) -> clodantoin
TRPA1 (cellular pActivity 5.68) -> PD218240
TRPA1 (cellular pActivity 5.85) -> PD219035
TRPA1 (cellular pActivity 5.86) -> PD217879
TRPA1 (cellular pActivity 6.1) -> PD217729
TRPA1 (cellular pActivity 6.16) -> PD218999
TRPA1 (cellular pActivity 6.24) -> Lesquerellin
TRPA1 (cellular pActivity 6.27) -> PD210596
TRPA1 (cellular pActivity 6.3) -> Berteroin
TRPA1 (cellular pActivity 6.35) -> Iberverin
TRPA1 (cellular pActivity 6.38) -> ERUCIN
TRPA1 (cellular pActivity 6.44) -> PD219092
TRPA1 (cellular pActivity 6.62) -> ?9-THCA-B
TRPA1 (inhibitor, antagonist; biochemical pActivity 7.2; cellular pActivity 7.12); ABCB11 (biochemical pActivity 4.57); SIGMAR1 (biochemical pActivity 6.32) -> A-967079
TRPA1 (inhibitor; biochemical pActivity 4.8; cellular pActivity 4.84) -> TCS 5861528
TRPA1 (inhibitor; biochemical pActivity 5.2; cellular pActivity 5.18) -> HC-030031
TRPA1 (inhibitor; biochemical pActivity 5.5; cellular pActivity 5.51) -> AP 18
